POLR3B
Homo sapiens, miEAA, miRTarBase mature

microRNAs (2):
- hsa-let-7b-5p
- hsa-miR-21-5p
